Viral myocarditis
Homo sapiens, miEAA, miRPathDB KEGG mature

microRNAs (28):
hsa-miR-141-5p, hsa-miR-146a-5p, hsa-miR-148a-3p, hsa-miR-152-3p, hsa-miR-152-5p, hsa-miR-155-5p, hsa-miR-194-5p, hsa-miR-221-3p, hsa-miR-224-5p, hsa-miR-2467-5p, hsa-miR-2861, hsa-miR-29a-3p, hsa-miR-3200-3p, hsa-miR-326, hsa-miR-34a-5p, hsa-miR-450a-2-3p, hsa-miR-4752, hsa-miR-520g-5p, hsa-miR-5572, hsa-miR-582-5p, hsa-miR-626, hsa-miR-6735-3p, hsa-miR-6764-3p, hsa-miR-6802-5p, hsa-miR-6824-3p,
hsa-miR-6876-3p, hsa-miR-885-5p, hsa-miR-891b
